DG(18:3n3/0:0/22:5n3)
Homo sapiens, Harmonizome dataset HMDB Metabolites of Enzymes

Link: http://www.hmdb.ca/metabolites/HMDB56370
Set type: metabolite
Association: protein-metabolite associations by manual literature curation
Measurement: association by literature curation

Genes (108):
- AGK (acylglycerol kinase)
- AKAP13 (A-kinase anchoring protein 13)
- ARAF (A-Raf proto-oncogene, serine/threonine kinase)
- ARHGAP29 (Rho GTPase activating protein 29)
- ARHGAP45 (Rho GTPase activating protein 45)
- ARHGEF2 (Rho/Rac guanine nucleotide exchange factor 2)
- ARHGEF28 (Rho guanine nucleotide exchange factor 28)
- AWAT1 (acyl-CoA wax alcohol acyltransferase 1)
- AWAT2 (acyl-CoA wax alcohol acyltransferase 2)
- BRAF (B-Raf proto-oncogene, serine/threonine kinase)
- CDC42BPA (CDC42 binding protein kinase alpha)
- CDC42BPB (CDC42 binding protein kinase beta)
- CDC42BPG (CDC42 binding protein kinase gamma)
- CDIPT (CDP-diacylglycerol--inositol 3-phosphatidyltransferase)
- CDS1 (CDP-diacylglycerol synthase 1)
- CDS2 (CDP-diacylglycerol synthase 2)
- CEL (carboxyl ester lipase)
- CHPT1 (choline phosphotransferase 1)
- CIT (citron rho-interacting serine/threonine kinase)
- DAGLA (diacylglycerol lipase alpha)
- DAGLB (diacylglycerol lipase beta)
- DEF8 (differentially expressed in FDCP 8 homolog)
- DGAT1 (diacylglycerol O-acyltransferase 1)
- DGAT2 (diacylglycerol O-acyltransferase 2)
- DGAT2L6 (diacylglycerol O-acyltransferase 2 like 6)
- DGKA (diacylglycerol kinase alpha)
- DGKB (diacylglycerol kinase beta)
- DGKD (diacylglycerol kinase delta)
- DGKE (diacylglycerol kinase epsilon)
- DGKG (diacylglycerol kinase gamma)
- DGKH (diacylglycerol kinase eta)
- DGKI (diacylglycerol kinase iota)
- DGKK (diacylglycerol kinase kappa)
- DGKQ (diacylglycerol kinase theta)
- GAL3ST1 (galactose-3-O-sulfotransferase 1)
- GMIP (GEM interacting protein)
- KSR1 (kinase suppressor of ras 1)
- KSR2 (kinase suppressor of ras 2)
- LIPC (lipase C, hepatic type)
- LIPE (lipase E, hormone sensitive type)
- LIPF (lipase F, gastric type)
- LIPG (lipase G, endothelial type)
- LPL (lipoprotein lipase)
- MOGAT1 (monoacylglycerol O-acyltransferase 1)
- MOGAT2 (monoacylglycerol O-acyltransferase 2)
- MOGAT3 (monoacylglycerol O-acyltransferase 3)
- MYO9B (myosin IXB)
- PCYT1A (phosphate cytidylyltransferase 1A, choline)
- PGS1 (phosphatidylglycerophosphate synthase 1)
- PITPNM1 (phosphatidylinositol transfer protein membrane associated 1)
- PLCB1 (phospholipase C beta 1)
- PLCB2 (phospholipase C beta 2)
- PLCB3 (phospholipase C beta 3)
- PLCB4 (phospholipase C beta 4)
- PLCD1 (phospholipase C delta 1)
- PLCD3 (phospholipase C delta 3)
- PLCD4 (phospholipase C delta 4)
- PLCE1 (phospholipase C epsilon 1)
- PLCG1 (phospholipase C gamma 1)
- PLCG2 (phospholipase C gamma 2)
- PLCH1 (phospholipase C eta 1)
- PLCH2 (phospholipase C eta 2)
- PLCZ1 (phospholipase C zeta 1)
- PLEKHM1 (pleckstrin homology and RUN domain containing M1)
- PLEKHM3 (pleckstrin homology domain containing M3)
- PLPP1 (phospholipid phosphatase 1)
- PLPP2 (phospholipid phosphatase 2)
- PLPP3 (phospholipid phosphatase 3)
- PNLIP (pancreatic lipase)
- PNLIPRP1 (pancreatic lipase related protein 1)
- PNLIPRP2 (pancreatic lipase related protein 2 (gene/pseudogene))
- PNLIPRP3 (pancreatic lipase related protein 3)
- PNPLA2 (patatin like domain 2, triacylglycerol lipase)
- PNPLA3 (patatin like domain 3, 1-acylglycerol-3-phosphate O-acyltransferase)
- PNPLA4 (patatin like domain 4, phospholipase and triacylglycerol lipase)
- PRKCA (protein kinase C alpha)
- PRKCB (protein kinase C beta)
- PRKCD (protein kinase C delta)
- PRKCE (protein kinase C epsilon)
- PRKCG (protein kinase C gamma)
- PRKCH (protein kinase C eta)
- PRKCI (protein kinase C iota)
- PRKCQ (protein kinase C theta)
- PRKCZ (protein kinase C zeta)
- PRKD1 (protein kinase D1)
- PRKD2 (protein kinase D2)
- PRKD3 (protein kinase D3)
- RAF1 (Raf-1 proto-oncogene, serine/threonine kinase)
- RAPGEF2 (Rap guanine nucleotide exchange factor 2)
- RASGRP1 (RAS guanyl releasing protein 1)
- RASGRP2 (RAS guanyl releasing protein 2)
- RASGRP4 (RAS guanyl releasing protein 4)
- RASSF1 (Ras association domain family member 1)
- ROCK1 (Rho associated coiled-coil containing protein kinase 1)
- ROCK2 (Rho associated coiled-coil containing protein kinase 2)
- SGMS1 (sphingomyelin synthase 1)
- SGMS2 (sphingomyelin synthase 2)
- SLC27A1 (solute carrier family 27 member 1)
- STAC3 (SH3 and cysteine rich domain 3)
- TNS2 (tensin 2)
- TRPC3 (transient receptor potential cation channel subfamily C member 3)
- TRPC6 (transient receptor potential cation channel subfamily C member 6)
- TRPC7 (transient receptor potential cation channel subfamily C member 7)
- UNC13A (unc-13 homolog A)
- UNC13B (unc-13 homolog B)
- UNC13C (unc-13 homolog C)
- VAV2 (vav guanine nucleotide exchange factor 2)
- VAV3 (vav guanine nucleotide exchange factor 3)
